Gene list: DEXFENFLURAMINE HYDROCHLORIDE
Species: Homo sapiens
Database: Harmonizome dataset DGIdb Drug Targets 2026
Link: https://dgidb.org/results?searchType=drug&searchTerms=DEXFENFLURAMINE HYDROCHLORIDE
Set type: drug
Association: protein-drug associations by data aggregation and curation
Measurement: association by data aggregation

Genes (17):
HTR3D, HTR3E, HTR3C, HTR3B, HTR5A, HTR1F, HTR3A, HTR1E, HTR4, HTR6, HTR7, HTR1D, HTR1B, HTR2B, HTR2C, HTR1A, HTR2A
